Organism: Bos taurus
Source: Gene Ontology annotations
Aspect: biological process
Evidence codes: IEA electronic annotation

Genes annotated directly (3):
- DUS2 (dihydrouridine synthase 2): involved in, IEA
- DUS1L (dihydrouridine synthase 1 like): involved in, IEA
- DUS3L (dihydrouridine synthase 3 like): involved in, IEA

GO term: tRNA dihydrouridine synthesis
The process whereby a uridine in a transfer RNA is converted to dihydrouridine.
Identifier: GO:0002943
Parent terms: is a tRNA modification
